Structure: dental papilla
Species: Danio rerio
Database: Alliance of Genome Resources curated wild-type expression
Description: Tissue of the developing tooth. It is composed of pre-odontoblast and undifferentiated mesenchyme cells and connects to the basal lamina.
Identifier: ZFA:0005140
Synonyms: pharyngeal tooth mesenchyme; tooth mesenchyme
Parent terms: is a anatomical entity; is a portion of tissue
Aspect: zebrafish anatomy

Genes expressed here (2):
- dlx4a (distal-less homeobox 4a): (Larval:Protruding-mouth, RNA in situ) PMID:16509892
- col10a1b (collagen, type X, alpha 1b): (Larval:Day 4, RNA in situ) PMID:31270539
